Transcription factor: HMGA1 (high mobility group AT-hook 1)
Species: Homo sapiens
Database: ChEA3 tissue library, fibroblast
Content: genes co-expressed with the factor in samples of this tissue

Co-expressed genes (300):
NACC1, PTBP1, TCF3, TRIM28, ETV4, TTLL12, SMARCD1, RCOR2, VRTN, CARM1, CBX2, ILF3, LPCAT1, NBEAL2, RCC2, VARS1, SLC45A3, PRMT1, RNF44, NECTIN1, CAD, TJP2, SEPHS1, AIF1L, DCAF15,
HNRNPM, SALL2, PHC1, NMRK2, MYCN, GRIK5, KDF1, AP1M2, CARMIL2, TENT5B, DENND1C, CLDN6, KCNQ2, SLC29A1, SPINDOC, CAMKV, LIN28A, PDZD4, PSMD3, PXN, DGKZ, TMEM125, ZSCAN10, GLDC, IGF2BP3,
N4BP3, SNRPA, PPM1G, IGF2BP1, SCRIB, SYT6, UBA1, MID1IP1, CRIPTO, TUBB2B, COBL, YBX2, C13orf42, SALL4, PRSS45P, CCDC88C, VANGL2, HNRNPA1, PODXL, PIM2, ZIC3, CD24, PRRC2A, MAD2L2, FASN,
SPINT1, PCBP1, FSCN1, DBNDD1, TRAP1, F11R, CCAR2, CYP2S1, PELP1, HSD11B2, ARHGAP45, RAC3, HNRNPL, CBLC, HNRNPAB, STIP1, SMARCA4, CNMD, NKAIN1, PALM3, DHCR24, TRIM71, PPP5C, PAK1, FBL,
UGT3A2, NUP188, CLDN7, XPO7, TNFRSF8, EPCAM, ARHGAP19, KCNK5, ESRP1, PCDH1, LRRN1, BCL2L12, IGSF9B, LARGE2, LIN28B, CALB1, PRXL2B, EPHX3, MAL2, PRSS8, BEND4, PAICS, HK1, KIF26A, LSR,
TTLL4, TKT, IGLON5, HSP90AB1, CHTF8, RANGAP1, HCFC1, ZBTB12, CARD11, TUNAR, ARHGAP4, HMGA1P1, RBM38, EIF5A, JPH1, WNK2, RBPMS2, SPRY4, ZIC2, CCDC86, BAG6, HIRA, BCR, ALPL, CECR2,
SLC7A3, GATAD2A, TDRP, CELSR3, SBK1, PES1, ELAC2, ANO9, PRR12, ATAD3A, SGTA, NLN, MTA1, CRABP1, CLUH, KHDRBS1, JPT2, HCN4, INTS1, BUB1B, KHSRP, TELO2, CRIP3, GPRIN2, SMARCB1,
SF3B4, RAVER1, MED24, PLCB3, HTR7, BOP1, POLRMT, MEX3A, HIP1, EPHA1, COL9A3, TUBB, TJP3, LRP8, WSCD1, ANP32A, SYNGAP1, PPP6R1, NELFB, ARID3B, CHST4, RIMS4, HNRNPA3, SINHCAF, PNMA3,
PBX2, CACNA1B, FBXL19, DNMT3B, SPTBN2, TMEM151B, DHX37, PRDM14, FRAT2, SEMA6A, AFDN, PROM1, ZFP42, JARID2, SLC25A22, MAP7, COL26A1, MAPKAPK3, U2AF2, PHF21B, CHERP, NHSL3, CXADR, PRKCQ, USP44,
GABRB3, ERBB2, KDM1A, CDC42BPG, WBP11, RRS1, CGN, PTPN6, PTPRZ1, SMPDL3B, REXO1, CAPN1, AKAP1, SOX13, NPM3, MYBBP1A, LHFPL4, FGFR2, GPC4, PRSS50, PHC1P1, UNC13A, SH3BP1, SLC25A39, PRR36,
RPS6KA1, SMG5, LINGO1, ARHGEF16, KDR, POLD1, PRKCG, GTF3C2, NUP205, FOXJ1, GRID2, NOTCH1, AHCY, TEAD2, IQGAP2, HMGB3, ORC1, BCL9, MARCKSL1, GCN1, SNRPN, ZMYM3, SLC39A1, CAPN15, GRB7,
IGSF21, CDH1, SOX2, THOP1, NALF2, SF3A1, APEH, GAL, STK26, SORL1, L1TD1, KIF21B, NOC2L, ADD2, DEPDC1B, PLA2G3, NTSR1, DBN1, SERBP1, GLYR1, POLR3G, DIAPH1, TRAF7, MCM5, FBN3
